Gene set: Pure hair and nail ectodermal dysplasia ORPHA:69084
Species: Homo sapiens
Database: Enrichr library Orphanet Augmented 2021
Set type: genes associated with a disease
Resource: http://www.orphadata.org/

Genes (102):
ABCA12 ADGRF4 ALDH3B2 ALOXE3 ANXA8 ANXA8L1 CALML3 CALML5 CARD18 CDSN CNFN DLX3 FAM25A FAM25BP FAM25C FGFBP1 FOXN1 GJB3 GJB5 GPR87 GRHL3 HNRNPA1P33 HOXC10 HOXC11 HOXC13
HOXC5 HOXC6 HOXC9 IGFL1 IRX4 IVL KLK5 KLK8 KLK9 KPLCE KPRP KRT10 KRT14 KRT15 KRT16 KRT16P6 KRT17 KRT25 KRT27 KRT28 KRT32 KRT33A KRT35 KRT5 KRT6A
KRT6B KRT6C KRT71 KRT74 KRT75 KRT77 KRT78 KRT80 KRT81 KRT82 KRT83 KRT84 KRT85 KRT86 KRT87P KRT9 KRTDAP LCE1A LCE1B LCE1C LCE1E LCE2B LCE2D LCE6A LGALS7
LIPK LY6D LYPD3 NEU2 PADI3 PGLYRP3 PKP3 PNLIPRP3 PSORS1C2 RAET1L RHOV S100A2 SBSN SERPINB5 SFN SLURP1 SP6 SPRR1B SPRR4 SULT2B1 TCHHL1 TFAP2A TFAP2C TNS4 TRIM29
WFDC5 WNT7B
